Organism: Gallus gallus
Source: Gene Ontology annotations
Aspect: molecular function
Evidence codes: EXP inferred from experiment; IBA biological aspect of ancestor; IDA direct assay; IEA electronic annotation; ISS sequence or structural similarity

Genes annotated directly (6):
- ST6GALNAC1: enables, IDA PMID:8288607; IEA; IBA
- ST6GALNAC2: enables, EXP PMID:8034663; IEA; IBA; ISS
- ST6GALNAC2L: enables, IEA
- ST6GALNAC4: enables, IBA
- ST6GALNAC5: enables, IBA
- ST6GALNAC6: enables, IBA

GO term: alpha-N-acetylgalactosaminide alpha-2,6-sialyltransferase activity
Catalysis of the reaction: CMP-N-acetylneuraminate + glycano-(1->3)-(N-acetyl-alpha-D-galactosaminyl)-glycoprotein = CMP + glycano-[(2->6)-alpha-N-acetylneuraminyl]-(N-acetyl-D-galactosaminyl)-glycoprotein.
Identifier: GO:0001665
Parent terms: is a sialyltransferase activity
